# anchored component of presynaptic active zone membrane

Organism: Homo sapiens
Source: miEAA, miRPathDB GO Cellular component mature

microRNAs (3):
hsa-miR-2054, hsa-miR-3613-5p, hsa-miR-6885-3p
